adult frontal nerve
Drosophila melanogaster, Alliance of Genome Resources curated wild-type expression

The adult frontal nerve contains a variety of fibers, largely from interneurons, and connects the tritocerebrum and the frontal ganglion (an unpaired structure on the anterior side of the esophagus) (Ito et al., 2014). It is fused with the labral nerve to form the labro-frontal nerve (Ito et al., 2014).

Identifier: FBbt:00100330
Synonyms: FrN
Parent terms: is a supraesophageal nerve; is a frontal nerve; part of adult head

Genes expressed here (1):
- Lk (Leucokinin): (adult stage, immunohistochemistry) PMID:19941006; (adult stage, in situ reporter) PMID:19941006
